phosphotransferase activity, alcohol group as acceptor (GO:0016773)
Caenorhabditis elegans, WormEnrichr library Coexpression Predicted GO Molecular Function 2018

Set type: genes predicted for the term from their co-expression with genes already linked to it

Genes (18):
npp-10, nra-1, zen-4, usp-46, lag-1, jmjd-2, dcap-2, lex-1, mes-4, pig-1, aap-1, panl-3, snx-27, rbr-2, zer-1, asd-1, kin-18, patr-1
